# regulation of cargo loading into COPII-coated vesicle

Organism: Gallus gallus
Source: Gene Ontology annotations
Aspect: biological process
Evidence codes: IEA electronic annotation

Any process that modulates the frequency, rate or extent of cargo loading into COPII-coated vesicle.

Genes annotated directly (1):
- TMED2 (transmembrane p24 trafficking protein 2): involved in, IEA

Further genes annotated to more specific terms (1):
INSIG1

Identifier: GO:1901301
Synonyms: regulation of cargo loading into COPII vesicle; regulation of cargo selection into COPII-coated vesicle
Parent terms: is a regulation of intracellular transport
Regulates: regulates COPII-coated vesicle cargo loading
Child terms with annotated genes: negative regulation of cargo loading into COPII-coated vesicle (1)
